# negative regulation of dendritic spine development (GO:0061000)

Organism: Homo sapiens
Source: miEAA, GO Annotations indirect mature

microRNAs (7):
hsa-miR-20a-5p hsa-miR-335-5p hsa-miR-377-3p hsa-miR-381-3p hsa-miR-487a-3p hsa-miR-539-3p hsa-miR-542-5p
